Phenotype: axon guidance variant
Species: Caenorhabditis elegans
Database: WormBase phenotype annotations
Description: Variations in the cue-directed extension of an axon towards a specific target site compared to control. (Axon guidance often depends on a combination of attractive and repulsive cues).
Identifier: WBPhenotype:0000384
Parent terms: is a neurite development variant; is a axon outgrowth variant
Child terms with annotated genes: axon midline crossing variant (95); commissure handedness defective (12)

Genes whose perturbation gives this phenotype (113):
- mab-20 (Semaphorin-2A): (allele) WBPaper00049274
- mnm-2 (Zinc finger protein mnm-2): (RNAi) WBPaper00031067
- egl-9 (Hypoxia-inducible factor prolyl hydroxylase): (allele) WBPaper00031981
- nck-1 (NCK (Non-Catalytic region of tyrosine Kinase) adaptor protein family): (allele) WBPaper00038275
- sax-3 (Protein sax-3): (allele) WBPaper00031671; (RNAi) WBPaper00027119
- ctl-1 (Catalase-2): (RNAi) WBPaper00031981
- gex-3 (Membrane-associated protein gex-3): (allele) WBPaper00032090; (RNAi) WBPaper00032090; (RNAi) WBPaper00041412
- goa-1 (Guanine nucleotide-binding protein G(o) subunit alpha): (allele) WB:WBVar00089973
- pst-1 (Adenosine 3'-phospho 5'-phosphosulfate transporter 1): (allele) WBPaper00035477
- rack-1 (Small ribosomal subunit protein RACK1): (RNAi) WBPaper00037834
- fmo-1 (Flavin-containing monooxygenase): (allele) WBPaper00052994
- cul-2 (Cullin-2): (RNAi) WBPaper00044158
- mab-9 (T-box protein 12): (allele) WBPaper00031616
- B0041.5 (Solute carrier family 35 member F5): (RNAi) WBPaper00028984
- apb-3 (AP-3 complex subunit beta): (allele) WBPaper00055033
- unc-129 (BMP-like protein unc-129): (allele) WBPaper00032163
- cwn-2 (Protein Wnt-2): (allele) WBPaper00035405
- egl-20 (Protein Wnt): (allele) WBPaper00027140
- madd-2 (E3 ubiquitin-protein ligase TRIM9): (allele) WBPaper00027335; (allele) WBPaper00036484; (allele) WBPaper00036485; 1 more
- unc-6 (Netrin unc-6): (allele) WBPaper00031901; (allele) WBPaper00035146; (allele) WBPaper00036484; 1 more
- hst-2 (Heparan sulfate 2-O-sulfotransferase hst-2): (allele) WBPaper00006471
- rac-2 (Ras-related protein rac-2): (RNAi) WBPaper00026842; (RNAi) WBPaper00005004; (RNAi) WBPaper00005607
- egl-15 (Myoblast growth factor receptor egl-15;receptor protein-tyrosine kinase): (RNAi) WBPaper00027119
- wve-1 (WH2 domain-containing protein;Wiskott-Aldrich syndrome protein family member): (allele) WBPaper00032090; (RNAi) WBPaper00032090
- wrm-1 (Armadillo repeat-containing protein wrm-1): (RNAi) WBPaper00054981
- bub-1 (Mitotic checkpoint serine/threonine-protein kinase bub-1): (allele) WBPaper00033465
- fln-1 (Calponin-homology (CH) domain-containing protein;FiLamiN (actin binding protein) homolog): (allele) WBPaper00045954
- T28A8.3 (SPK domain-containing protein): (RNAi) WBPaper00028984
- rga-8 (Rho-GAP domain-containing protein): (allele) WBPaper00006471
- sdn-1 (Syndecan;putative syndecan): (allele) WBPaper00026825
- daf-12 (Nuclear hormone receptor HR3;Nuclear hormone receptor family member daf-12): (allele) WBPaper00032266
- pde-6 (Phosphodiesterase;putative 3',5'-cyclic phosphodiesterase pde-6): (RNAi) WBPaper00028984
- pxn-2 (Peroxidasin homolog pxn-2): (allele) WBPaper00037647
- rax-5: (allele) WBPaper00027335
- unc-17 (Vesicular acetylcholine transporter unc-17): (allele) WBPaper00040041
- unc-13 (Phorbol ester/diacylglycerol-binding protein unc-13;Protein kinase C): (RNAi) WBPaper00028984
- rax-3: (allele) WBPaper00027335
- tir-1 (ADP-ribosyl cyclase/cyclic ADP-ribose hydrolase;NAD(+) hydrolase tir-1;Sterile alpha and TIR motif-containing protein 1): (allele) WBPaper00039901
- mig-10 (Abnormal cell migration protein 10): (allele) WBPaper00031901
- cha-1 (Choline O-acetyltransferase): (allele) WBPaper00040041
- hum-7 (Unconventional myosin-IXa-like): (RNAi) WBPaper00055566
- gei-17 (E3 SUMO-protein ligase gei-17): (allele) WBPaper00055033
- vhl-1 (von Hippel-Lindau tumor suppressor homolog): (allele) WBPaper00031981; (RNAi) WBPaper00031981
- sys-1 (Beta-catenin homolog sys-1): (RNAi) WBPaper00054981
- max-2 (Serine/threonine-protein kinase max-2;non-specific serine/threonine protein kinase): (RNAi) WBPaper00028729
- unc-27 (Troponin I 2): (allele) WBPaper00027335
- T24D1.3 (RING-type domain-containing protein): (RNAi) WBPaper00028984
- R06C1.15: (allele) WBPaper00032090
- unc-34 (VASP tetramerization domain-containing protein;VASP_tetra domain-containing protein;WH1 domain-containing protein): (allele) WBPaper00031901; (allele) WBPaper00032090
- pha-2 (Homeobox protein HEX homolog pha-2): (allele) WBPaper00031671
- plx-2 (Plexin-2): (allele) WBPaper00049274
- unc-40 (Netrin receptor unc-40): (allele) WBPaper00027335; (allele) WBPaper00031671; (allele) WBPaper00036484; 1 more
- rax-4: (allele) WBPaper00027335
- B0041.8 (Plus3 domain-containing protein): (RNAi) WBPaper00028984
- vem-1 (Protein vem-1): (RNAi) WBPaper00024484
- cfz-2 (Frizzled-2): (allele) WBPaper00035405
- ast-1 (Transcription factor ast-1): (allele) WBPaper00032994
- C01G10.20: (allele) WBPaper00003760
- ten-1 (EGF-like domain-containing protein;Teneurin-1;Tox-GHH domain-containing protein): (allele) WBPaper00031671; (RNAi) WBPaper00025239
- vab-3 (Paired box protein 6 homolog): (allele) WBPaper00003760
- ptp-3 (Tyrosine-protein phosphatase Lar-like;protein-tyrosine-phosphatase): (allele) WBPaper00038275
- Y105E8B.9 (Beta-glucuronidase): (RNAi) WBPaper00028984
- fax-1 (Nuclear hormone receptor family member fax-1): (allele) WBPaper00003941
- mdt-18 (Mediator of RNA polymerase II transcription subunit 18): (RNAi) WBPaper00028984
- Y32F6B.8 (ncRNA): (allele) WBPaper00031981
- unc-39 (Homeobox protein unc-39): (RNAi) WBPaper00024327
- lin-39 (Homeobox protein lin-39): (RNAi) WBPaper00028984
- lin-17 (Frizzled-4): (RNAi) WBPaper00054981
- unc-116 (Kinesin heavy chain): (allele) WB:WBVar00241507
- C25D7.19: (allele) WBPaper00003760
- efn-4 (Ephrin-4): (allele) WBPaper00049274
- ehbp-1 (EH domain-binding protein 1): (allele) WBPaper00052994; (RNAi) WBPaper00052994
- ctl-3 (Catalase): (RNAi) WBPaper00031981
- ced-10 (Ras-related protein ced-10): (allele) WBPaper00031901; (RNAi) WBPaper00005004
- axl-1 (Axin-like protein 1): (allele) WB:WBVar00250112; (allele) WB:WBVar00250320
- unc-73 (CRAL-TRIO domain-containing protein;DH domain-containing protein;Rho guanine nucleotide exchange factor 26;Triple functional domain protein): (RNAi) WBPaper00027119
- cwn-1 (Protein Wnt-1): (allele) WBPaper00027140
- hst-6 (Heparan-sulfate 6-O-sulfotransferase): (allele) WBPaper00006471
- unc-76 (MitMem_reg domain-containing protein;UNC-76): (allele) WBPaper00003760
- unc-44 (AO66 ankyrin;Ankyrin-2;Trans-sialidase;UNC-44;ZU5 domain-containing protein): (RNAi) WBPaper00027119
- unc-130 (Forkhead box protein unc-130): (allele) WBPaper00004380
- rax-2: (allele) WBPaper00027335
- hse-5 (D-glucuronyl C5-epimerase): (allele) WBPaper00006471
- spat-3 (E3 ubiquitin-protein ligase RING2 homolog spat-3): (allele) WBPaper00053651
- sup-17 (Disintegrin and metalloproteinase domain-containing protein 10 homolog): (allele) WBPaper00049274
- unc-5 (Netrin receptor unc-5): (allele) WBPaper00032163; (allele) WBPaper00040147; (RNAi) WBPaper00027119
- mig-2 (Ras-related C3 botulinum toxin substrate 1;Signal recognition particle protein): (allele) WBPaper00032090
- F34H10.1 (putative ribosomal protein F34H10.1): (RNAi) WBPaper00028984
- 21ur-15583 (ncRNA): (allele) WBPaper00039901
- wsp-1 (CRIB domain-containing protein): (allele) WBPaper00032090
- dpy-18 (Prolyl 4-hydroxylase subunit alpha-1): (allele) WBPaper00046085
- fmo-5 (Flavin-containing monooxygenase): (allele) WBPaper00052994; (RNAi) WBPaper00052994
- rax-6: (allele) WBPaper00027335
- max-1 (PH domain-containing protein): (allele) WBPaper00005251
- zfr-1 (DZF domain-containing protein): (RNAi) WBPaper00046088
- cam-1 (Tyrosine-protein kinase receptor cam-1): (allele) WBPaper00035405
- fmo-4 (Flavin-containing monooxygenase): (allele) WBPaper00052994; (RNAi) WBPaper00052994
- vab-1 (Ephrin receptor 1): (allele) WBPaper00049274
- slt-1 (Slit homolog 1 protein): (allele) WBPaper00036484; (allele) WBPaper00040335
- gex-2 (Cytoplasmic FMR1-interacting protein homolog): (allele) WBPaper00032090; (RNAi) WBPaper00032090
- asd-2 (K Homology domain-containing protein;RNA-binding protein asd-2): (RNAi) WBPaper00028984
- unc-104 (Kinesin-like protein unc-104): (allele) WBPaper00040041
- ceh-13 (Homeobox protein ceh-13): (RNAi) WBPaper00028984
- unc-70 (Spectrin beta chain): (RNAi) WBPaper00028984
- unc-71 (Disintegrin and metalloproteinase domain-containing protein unc-71): (allele) WBPaper00005955
- homt-1 (Alpha N-terminal protein methyltransferase 1): (RNAi) WBPaper00004615
- F56A11.14 (ncRNA): (allele) WBPaper00049274
- lad-2 (Ig-like domain-containing protein;Neuroglian): (allele) WBPaper00049274
- pak-1 (Serine/threonine-protein kinase pak-1): (allele) WBPaper00031901
- rnp-6 (Poly(U)-binding-splicing factor rnp-6): (RNAi) WBPaper00028984
- pag-3 (Zinc finger protein GFI1 homolog pag-3): (allele) WB:WBVar00088519
- unc-51 (Serine/threonine-protein kinase unc-51): (allele) WBPaper00027335; (RNAi) WBPaper00027119
- sax-5: (allele) WBPaper00003760

Further genes annotated to more specific terms (68):
- smd-1 (S-adenosylmethionine decarboxylase beta chain)
- dsbn-1 (Dysbindin protein homolog)
- mdt-21 (Mediator of RNA polymerase II transcription subunit 21)
- grl-22 (Ground-like domain-containing protein)
- cdh-4 (Cadherin-4)
- F47B3.1 (Protein-tyrosine phosphatase)
- cpn-1 (Calponin-homology (CH) domain-containing protein)
- ZC581.9 (Protein kinase domain-containing protein)
- cup-2 (Derlin-1)
- epg-8 (MRG domain-containing protein)
- W03D8.8 (BAAT/acyl-CoA thioester hydrolase protein)
- hmg-3 (FACT complex subunit ssrp1-B)
- T04C9.2 (uncharacterized protein)
- T08B2.12 (MS Related Protein)
- pqn-20 (Prion-like-(Q/N-rich)-domain-bearing protein)
- strd-1 (STE20-related kinase adapter protein strd-1)
- F47B3.6 (Protein-tyrosine phosphatase)
- Y56A3A.2 (Membrane-bound transcription factor site-2 protease)
- nas-5 (Zinc metalloproteinase nas-5)
- unc-95 (LIM domain-containing protein unc-95)
- capg-1 (Condensin complex subunit capg-1)
- let-355 (RNA helicase)
- wwp-1 (E3 ubiquitin-protein ligase wwp-1)
- lpd-3 (Bridge-like lipid transfer protein family member 1 C-terminal domain-containing protein)
- F47G4.14 (uncharacterized protein)
- ceh-99 (Homeobox domain-containing protein)
- dig-1 (Mesocentin)
- Y106G6H.8 (Transmembrane protein 256 homolog)
- Y18D10A.21 (CP2 domain-containing protein)
- delm-2 (DEgenerin Linked to Mechanosensation)
- C17F3.1 (Lipoprotein)
- fbxb-93 (F-box domain-containing protein)
- F26E4.5 (Tyrosine-protein kinase)
- ckr-1 (G-protein coupled receptors family 1 profile domain-containing protein)
- C37A5.11 (Very-long-chain 3-oxoacyl-CoA synthase)
- F26B1.8 (MS Related Protein)
- K06A4.15 (ncRNA)
- sur-2 (Mediator of RNA polymerase II transcription subunit 23)
- hmr-1 (Cadherin-related hmr-1)
- let-526 (ARID domain-containing protein)
- syx-16 (t-SNARE coiled-coil homology domain-containing protein)
- ham-3 (SWI/SNF chromatin-remodeling accessory subunit 1)
- rpl-17 (Large ribosomal subunit protein uL22)
- spon-1 (Spondin-1)
- pry-1 (Axin-like protein pry-1)
- Y37H9A.1 (Copper transport protein 86)
- C48E7.7 (MS Related Protein)
- zig-4 (Zwei Ig domain protein zig-4)
- lin-59 (putative histone-lysine N-methyltransferase lin-59)
- klu-2 (C2H2-type domain-containing protein)
- lem-3 (Ankyrin repeat and LEM domain-containing protein 1 homolog)
- T15D6.9 (Nucleotid_trans domain-containing protein)
- ina-1 (Integrin alpha ina-1)
- dex-1 (Dendrite extension defective protein 1)
- unc-101 (AP-1 complex subunit mu-1-I;MHD domain-containing protein)
- lbp-5 (Fatty acid-binding protein homolog 5)
- C03E10.3 (G protein-coupled receptor)
- set-25 (Histone-lysine N-methyltransferase set-25)
- dhs-9 (Dehydrogenase/reductase SDR family member 1)
- ced-1 (Cell death abnormality protein 1)
- W03A5.1 (Protein kinase domain-containing protein)
- Y106G6A.4 (BAR domain-containing protein)
- Y55D5A.1 (Mediator complex subunit 8)
- D2007.2 (MSP domain-containing protein;Major sperm protein)
- eak-6 (Tyrosine-protein phosphatase non-receptor type eak-6)
- slc-25A42 (Mitochondrial coenzyme A transporter SLC25A42)
- trpp-8 (Trafficking protein particle complex subunit 8)
- Y34D9A.3 (MIF4G domain-containing protein;THO complex subunit 2;TPR_REGION domain-containing protein;uncharacterized protein)
